Organism: Homo sapiens
Source: ChEA3 tissue library, lymphatic
Content: genes co-expressed with the factor in samples of this tissue

Co-expressed genes (300):
RP3-465N24.5, PARGP1, FAM238A, ENPP7P1, MIPEPP3, CTD-2313N18.7, CTD-2547E10.6, RP11-128B16.5, CCDC179, RP11-206L10.8, DEFB109B, PGBD4P3, MRPS31P4, CASP8AP2, TEX21P, WASHC2FP, RP11-885B4.2, RP11-303G3.6, CFAP99, FIGNL2, VPS11, WEE2, RP11-402G3.5, RP1-283E3.4, ZNF518A,
HCG22, RP11-15H20.8, LA16C-306E5.2, WASHC2EP, RP11-123K3.4, TDH, BMS1P7, AC092835.2, AC005779.2, RNASE11, RP1-172N19.1, ALG1L2, MRPS31P5, PFN1P4, RP1-302G2.5, HMGB3P20, RIOX1, ZNF512, CDIPTOSP, AC009120.3, PRIM2, BMS1P2, GS1-259H13.13, TSSK1B, POLR1HASP,
BMS1P4, SPDYE18, RP11-343C2.9, RP11-392E22.5, AC068279.3, TRPC5OS, TRIM26BP, RP11-111F5.5, AC007875.2, ZNF718, TRGV1, SUGT1P1, RP11-475I24.9, CEP164P1, RP11-508N22.9, HSFY2, CD99P1, RPL23AP53, PFN1P8, DCP1A, ANKRD18CP, ZNF154, ANOS2P, TRGV2, KIZ,
PGAM2, NOL12, RP11-141C7.2, AC007228.8, H2BC1, SSUH2, RP11-27I1.4, NBPF1, RFX4, RP11-106M3.2, NBPF5P, OR7E126P, SMIM2, THTPA, FUT4, SMURF2P1, TTC36, SLC71A3P, ARMH4, LRRC77P, CTB-161M19.2, NKAPP1, LIAT1, RP11-73B2.6, RP11-453E17.3,
AC130709.1, RP5-937E21.8, CSNK1G1, SPNS1, FAM236A, GAPDHS, RP11-505K9.4, RP4-614O4.11, RP11-643G16.4, CHFR, RP3-511B24.5, RP11-402G3.3, RP11-192I24.1, PARG, RP11-343C2.7, RPL7P42, ZFP90, RP11-69A21.2, IDSP1, CATSPERZ, HCG27, CHMP4A, PPP1R2B, GNRHR, BMS1P3,
CSPG4P11, STPG4, CTD-2666L21.1, CXorf51B, DEFB109D, TRIM17, ERICH6, LINC00680, MRPL35P3, RP11-795F19.5, PDZK1P1, CSPG4P10, ERVK3-1, AC096579.13, GFOD3P, EIF4ENIF1, ZNF337, ZC3H10, RP11-43F13.1, TUBA3C, RP11-382B18.5, RP13-726E6.2, TPTE, RP11-6B6.3, AC131097.4,
RP11-204M4.2, RP11-346J10.2, RP11-141C7.5, OR7E47P, FGF11, ATE1OSP, STRIP1, ZNF596, TMEM265, ZBTB45P1, NR2E3, ANKRD20A5P, AL450992.6, BBOF1, RP11-574E24.3, PPP1R2, CST13P, RP11-6L6.2, INCA1, FDPSP7, UBE2Q2P1, SERGEF, SAPCD1, AF011889.5, NEURL4,
AC093642.5, RP11-763B22.3, TUBA3E, RPSAP41, ESRRAP2, C16orf82, RASA4DP, NUPR2, ANTXRL, CCDC150P1, RP11-84A14.6, MRPL46, STARD5, FADD, RNY4P13, AC010547.9, RP11-252A24.2, GPR79P, CH17-478G19.2, GOLGA8M, MDP1, PDXDC2P, PAGE2B, RP13-33H18.1, KIF27,
CAPN3, GS1-600G8.4, JRK, LRRC37BP1, PAIP2, ADAM6, FER1L5, XX-FW81066F1.2, SUZ12P1, AP002884.2, ADAM7, ALX3, RP11-407P15.1, RP11-690I21.3, SRP54-AS1, RP4-533D7.3, CCDC180, POM121L9P, RP11-262H14.11, AC213203.1, AC004381.8, BMS1, OBI1, AC006116.20, IFT70B,
DET1, RP11-295P9.13, PFN1P3, SHQ1, RP11-756A22.7, PIGBOS1, RPS21P4, RP11-551L14.8, POLDIP2, AP000304.12, R3HDM2, MATN1, RP1-37E16.12, RP5-1065J22.4, ZNF839, ZNF705EP, BCORP1, ATG101, RP11-322N21.2, E2F4, ADPRHL1, OFD1P6Y, AC016582.2, PSPC1P1, RP11-574K11.31,
AC010980.2, RP11-100G15.12, RPL23AP87, UBE2Q2P2, HAUS5, GLUD1P2, ZNF345, C20orf204, ACYP2, BEND3P1, RP11-369J21.13, SVIL2P, PDPK1, EMG1, PDPR, CCL27, GHRL, AC005154.7, RP3-461F17.3, C10orf143, CROCCP2, RP3-370M22.8, FAM90A2P, RP11-15B24.3, CCDC200,
CSPG4P5, TRGV3, RP11-23J9.6, FAM86FP, TSGA10IP, C6orf47, HLA-J, TMEM191A, CH17-270A2.2, GCSHP3, AGAP10P, PPP1R2P1, MS4A15, LRRC7, UBE2Q2P11, SUGT1P3, RP11-248C1.3, ULK4P2, INHCAP, RP11-894J14.5, AC090958.5, CT62, RP11-249L12.1, ZFTA, SPDYE15

Transcription factor: ZNF550 (zinc finger protein 550)
